Organism: Drosophila melanogaster
Source: Alliance of Genome Resources disease annotations
Evidence codes: IEA electronic annotation

Associated genes (19):
- phu (phurba tashi): implicated via orthology, IEA based on PHO8 (Sce)
- Alp8 (Alkaline phosphatase 8): implicated via orthology, IEA based on PHO8 (Sce)
- Alp2 (Alkaline phosphatase 2): implicated via orthology, IEA based on PHO8 (Sce)
- slbo (slow border cells): implicated via orthology, IEA based on Cebpb (Mmu)
- Alp10 (Alkaline phosphatase 10): implicated via orthology, IEA based on PHO8 (Sce)
- Bro (Brother): implicated via orthology, IEA based on Cbfb (Mmu)
- Alp4 (Alkaline phosphatase 4): implicated via orthology, IEA based on PHO8 (Sce)
- Bgb (Big brother): implicated via orthology, IEA based on Cbfb (Mmu)
- run (runt): implicated via orthology, IEA based on RUNX2 (Hsa), Runx2 (Mmu)
- Alp12 (Alkaline phosphatase 12): implicated via orthology, IEA based on PHO8 (Sce)
- Alp6 (Alkaline phosphatase 6): implicated via orthology, IEA based on PHO8 (Sce)
- Dr (Drop): implicated via orthology, IEA based on MSX2 (Hsa)
- Alp9 (Alkaline phosphatase 9): implicated via orthology, IEA based on PHO8 (Sce)
- Alp1 (Alkaline phosphatase 1): implicated via orthology, IEA based on PHO8 (Sce)
- RunxB (Runt related B): implicated via orthology, IEA based on RUNX2 (Hsa), Runx2 (Mmu)
- Alp5 (Alkaline phosphatase 5): implicated via orthology, IEA based on PHO8 (Sce)
- RunxA (Runt related A): implicated via orthology, IEA based on RUNX2 (Hsa), Runx2 (Mmu)
- Alp7 (Alkaline phosphatase 7): implicated via orthology, IEA based on PHO8 (Sce)
- Alp11 (Alkaline phosphatase 11): implicated via orthology, IEA based on PHO8 (Sce)

Further genes annotated to more specific terms (1):
- FIG4 (FIG4 phosphoinositide 5-phosphatase)

Disease: cleidocranial dysplasia
An osteochondrodysplasia that has material basis in mutations in the RUNX2 gene which results in undeveloped or absent located in clavicle along with delayed closing of fontanels in the located in skull.
Identifier: DOID:13994
Synonyms: CCD; CLCD1; cleidocranial digital dysostoses; cleidocranial digital dysostosis; cleidocranial dysostoses; cleidocranial dysostosis
Parent terms: is a autosomal dominant disease; is a osteochondrodysplasia; is a Craniofacial Abnormalities
Child terms with annotated genes: Yunis-Varon syndrome (1)
